Organism: Homo sapiens
Source: Harmonizome dataset HMDB Metabolites of Enzymes
Set type: metabolite
Association: protein-metabolite associations by manual literature curation
Measurement: association by literature curation

Genes (34):
- APOA4 (apolipoprotein A4)
- CPT1B (carnitine palmitoyltransferase 1B)
- APOA5 (apolipoprotein A5)
- MOGAT1 (monoacylglycerol O-acyltransferase 1)
- CETP (cholesteryl ester transfer protein)
- CES1 (carboxylesterase 1)
- DGAT2 (diacylglycerol O-acyltransferase 2)
- PNPLA4 (patatin like domain 4, phospholipase and triacylglycerol lipase)
- LIPE (lipase E, hormone sensitive type)
- APOA1 (apolipoprotein A1)
- MTTP (microsomal triglyceride transfer protein)
- CPT2 (carnitine palmitoyltransferase 2)
- PNLIPRP2 (pancreatic lipase related protein 2 (gene/pseudogene))
- CEL (carboxyl ester lipase)
- PLB1 (phospholipase B1)
- LPL (lipoprotein lipase)
- DGAT1 (diacylglycerol O-acyltransferase 1)
- CPT1A (carnitine palmitoyltransferase 1A)
- APOE (apolipoprotein E)
- LIPF (lipase F, gastric type)
- APOC3 (apolipoprotein C3)
- MGLL (monoglyceride lipase)
- LIPG (lipase G, endothelial type)
- LIPC (lipase C, hepatic type)
- P4HB (prolyl 4-hydroxylase subunit beta)
- PNLIPRP1 (pancreatic lipase related protein 1)
- CD36 (CD36 molecule (CD36 blood group))
- PNPLA3 (patatin like domain 3, 1-acylglycerol-3-phosphate O-acyltransferase)
- PNLIP (pancreatic lipase)
- MOGAT2 (monoacylglycerol O-acyltransferase 2)
- SLC27A1 (solute carrier family 27 member 1)
- APOB (apolipoprotein B)
- MOGAT3 (monoacylglycerol O-acyltransferase 3)
- LIPA (lipase A, lysosomal acid type)

Gene list: TG(18:3(6Z,9Z,12Z)/18:1(9Z)/18:4(6Z,9Z,12Z,15Z))
Link: http://www.hmdb.ca/metabolites/HMDB52993
